# BIOCARTA_P53_PATHWAY

Organism: Rattus norvegicus
Source: MSigDB C2, Enrichment Map gene sets
Note: members projected from human orthologs

Genes (16):
Cdk4 Bax Gadd45a Cdk2 Apaf1 Cdkn1a Ccne1 Ccnd1 E2f1 Timp3 Mdm2 Tp53 Atm Rb1 Pcna Bcl2
